microRNA set: Il6ra
Species: Mus musculus
Database: miEAA, miRTarBase mature

microRNAs (1):
- mmu-miR-155-5p
